NELFINAVIR
Homo sapiens, Harmonizome dataset DGIdb Drug Targets 2026

Link: https://dgidb.org/results?searchType=drug&searchTerms=NELFINAVIR
Set type: drug
Association: protein-drug associations by data aggregation and curation
Measurement: association by data aggregation

Genes (11):
- TFAP2A (transcription factor AP-2 alpha)
- TLR4 (toll like receptor 4)
- IL6 (interleukin 6)
- AKT1 (AKT serine/threonine kinase 1)
- ABCB1 (ATP binding cassette subfamily B member 1)
- RORC (RAR related orphan receptor C)
- CYP2C19 (cytochrome P450 family 2 subfamily C member 19)
- ATXN2 (ataxin 2)
- NFE2L2 (NFE2 like bZIP transcription factor 2)
- CYP3A4 (cytochrome P450 family 3 subfamily A member 4)
- AR (androgen receptor)
